GO term: aconitate hydratase activity
Species: Nakaseomyces glabratus CBS 138
Database: Gene Ontology annotations
Description: Catalysis of the reaction: citrate = isocitrate. The reaction occurs in two steps: (1) citrate = cis-aconitate + H2O, (2) cis-aconitate + H2O = isocitrate. This reaction is the interconversion of citrate and isocitrate via the labile, enzyme-bound intermediate cis-aconitate. Water is removed from one part of the citrate molecule and added back to a different atom to form isocitrate.
Identifier: GO:0003994
Synonyms: aconitase activity
Parent terms: is a hydro-lyase activity
Aspect: molecular function
Evidence codes: IEA electronic annotation

Genes annotated directly (1):
- ACO2 (aconitate hydratase ACO2): enables, IEA
